# hiv-1 nef: negative effector of fas and tnf

Organism: Homo sapiens
Source: Harmonizome dataset Biocarta Pathways
Set type: pathway
Association: protein-pathway associations from curated pathways
Measurement: association by literature curation

Genes (53):
- RB1 (RB transcriptional corepressor 1)
- RASA1 (RAS p21 protein activator 1)
- BID (BH3 interacting domain death agonist)
- NFKBIA (NFKB inhibitor alpha)
- PRKCD (protein kinase C delta)
- TRAF1 (TNF receptor associated factor 1)
- SPTAN1 (spectrin alpha, non-erythrocytic 1)
- LMNA (lamin A/C)
- LMNB2 (lamin B2)
- PSEN1 (presenilin 1)
- CASP8 (caspase 8)
- PAK2 (p21 (RAC1) activated kinase 2)
- CASP9 (caspase 9)
- CHUK (component of inhibitor of nuclear factor kappa B kinase complex)
- MDM2 (MDM2 proto-oncogene)
- PRKDC (protein kinase, DNA-activated, catalytic subunit)
- MAPK8 (mitogen-activated protein kinase 8)
- BIRC2 (baculoviral IAP repeat containing 2)
- BIRC3 (baculoviral IAP repeat containing 3)
- PARP1 (poly(ADP-ribose) polymerase 1)
- MAP2K7 (mitogen-activated protein kinase kinase 7)
- PTK2 (protein tyrosine kinase 2)
- CFLAR (CASP8 and FADD like apoptosis regulator)
- CYCS (cytochrome c, somatic)
- FASLG (Fas ligand)
- CASP2 (caspase 2)
- LMNB1 (lamin B1)
- BAG4 (BAG cochaperone 4)
- DFFB (DNA fragmentation factor subunit beta)
- DAXX (death domain associated protein)
- RELA (RELA proto-oncogene, NF-kB subunit)
- CRADD (CARD and death domain containing adaptor protein)
- NUMA1 (nuclear mitotic apparatus protein 1)
- CASP6 (caspase 6)
- BCL2 (BCL2 apoptosis regulator)
- MAP3K1 (mitogen-activated protein kinase kinase kinase 1)
- DFFA (DNA fragmentation factor subunit alpha)
- FADD (Fas associated via death domain)
- APAF1 (apoptotic peptidase activating factor 1)
- CASP3 (caspase 3)
- MAP3K5 (mitogen-activated protein kinase kinase kinase 5)
- CDK11B (cyclin dependent kinase 11B)
- PSEN2 (presenilin 2)
- TNF (tumor necrosis factor)
- TNFRSF1A (TNF receptor superfamily member 1A)
- TRAF2 (TNF receptor associated factor 2)
- FAS (Fas cell surface death receptor)
- MAP3K14 (mitogen-activated protein kinase kinase kinase 14)
- CASP7 (caspase 7)
- ARHGDIB (Rho GDP dissociation inhibitor beta)
- GSN (gelsolin)
- RIPK1 (receptor interacting serine/threonine kinase 1)
- TRADD (TNFRSF1A associated via death domain)

Link: http://cgap.nci.nih.gov/Pathways/BioCarta/h_HivnefPathway
